microRNA set: RPGRIP1L
Species: Homo sapiens
Database: miEAA, NPInter mature

microRNAs (1):
hsa-miR-1229-3p
